# phospholipase C-activating dopamine receptor signaling pathway (GO:0060158)

Organism: Homo sapiens
Source: miEAA, GO Annotations indirect mature

microRNAs (43):
hsa-miR-335-3p, hsa-miR-501-5p, hsa-miR-500a-5p, hsa-miR-362-3p, hsa-miR-548c-3p, hsa-miR-603, hsa-miR-3658, hsa-miR-3613-3p, hsa-miR-153-5p, hsa-miR-5589-3p, hsa-miR-4668-3p, hsa-miR-8485, hsa-miR-9-5p, hsa-miR-590-3p, hsa-miR-335-5p, hsa-miR-6767-3p, hsa-miR-653-5p, hsa-miR-5579-3p, hsa-miR-128-3p, hsa-miR-3922-5p, hsa-miR-6885-3p, hsa-miR-4753-5p, hsa-miR-21-5p, hsa-miR-224-5p, hsa-miR-92a-3p,
hsa-miR-92b-3p, hsa-miR-4775, hsa-miR-3941, hsa-miR-548b-3p, hsa-miR-32-5p, hsa-miR-25-3p, hsa-miR-129-5p, hsa-miR-504-5p, hsa-miR-767-5p, hsa-miR-329-3p, hsa-miR-382-5p, hsa-miR-142-3p, hsa-miR-363-3p, hsa-miR-3130-3p, hsa-miR-8064, hsa-miR-367-3p, hsa-miR-197-3p, hsa-miR-4511
